Organism: Homo sapiens
Source: Enrichr library DisGeNET
Set type: genes associated with a disease
Resource: https://www.disgenet.org

Genes (33):
TIMP1 TNFSF10 PLA2G10 TLR2 FUT2 KRT19 PDZD2 PLA2G2A CDKN1A EBAG9 COL1A1 TP53 PPARG IL23A ABCB4 IL32 BCS1L BCL3 EGR1 PLA2G2D CFTR AICDA RRAS IFNG CLDN1
ATM IL21R HGF CA2 TGFB2 ITGB6 TGFBR2 TLR3

Gene list: Cholangitis
